# TG(22:1(13Z)/22:2(13Z,16Z)/22:2(13Z,16Z))

Organism: Homo sapiens
Source: Harmonizome dataset HMDB Metabolites of Enzymes
Set type: metabolite
Association: protein-metabolite associations by manual literature curation
Measurement: association by literature curation

Genes (34):
MOGAT2, APOE, PNLIPRP1, LIPF, SLC27A1, CPT1B, CD36, LIPA, P4HB, MTTP, PNLIP, CPT1A, LIPG, APOA1, MOGAT3, LIPC, CES1, LPL, APOB, CEL, MGLL, PNPLA4, CETP, MOGAT1, PLB1,
APOC3, APOA5, PNPLA3, DGAT1, LIPE, CPT2, DGAT2, PNLIPRP2, APOA4

Link: http://www.hmdb.ca/metabolites/HMDB51755
